Compound: GSK2110236A
Species: Homo sapiens
Database: Probes & Drugs

Targets (8):
- PLK1 (polo like kinase 1): inhibitor; biochemical pActivity 6.03
- CLK4 (CDC like kinase 4): inhibitor; biochemical pActivity 6.19
- PTK2 (protein tyrosine kinase 2): inhibitor; biochemical pActivity 6.04
- CLK1 (CDC like kinase 1): inhibitor; biochemical pActivity 5.96
- FER (FER tyrosine kinase): inhibitor; biochemical pActivity 7.35
- INSR (insulin receptor): inhibitor; biochemical pActivity 8.33
- IGF1R (insulin like growth factor 1 receptor): inhibitor; biochemical pActivity 7.79
- FES (FES proto-oncogene, tyrosine kinase): inhibitor; biochemical pActivity 6.94
